# mitochondrial translation

Organism: Nakaseomyces glabratus CBS 138
Source: Gene Ontology annotations
Aspect: biological process
Evidence codes: IEA electronic annotation; ISO sequence orthology

The chemical reactions and pathways resulting in the formation of a protein in a mitochondrion. This is a ribosome-mediated process in which the information in messenger RNA (mRNA) is used to specify the sequence of amino acids in the protein; the mitochondrion has its own ribosomes and transfer RNAs, and uses a genetic code that differs from the nuclear code.

Genes annotated directly (3):
- LSU: acts upstream of or within, ISO PMID:12527359
- SSU: acts upstream of or within, ISO PMID:12527359
- VAR1: acts upstream of or within, ISO PMID:3900417; ISO PMID:12527359

Genes annotated directly: acts upstream of or within, IEA (6):
- ACO2 (aconitate hydratase ACO2)
- CAGL0E00715g
- CAGL0E03520g
- CAGL0G01881g
- CAGL0I09548g
- CAGL0K06391g

Further genes annotated to more specific terms (23):
tA(UGC)6mt tC(GCA)4mt tD(GUC)10mt tE(UUC)10mt tF(GAA)7mt tG(UCC)3mt tH(GUG)7mt tI(GAU)1mt tK(UUU)4mt tL(UAA)4mt tM(CAU)8mt tM(CAU)9mt tN(GUU)10mt tP(UGG)8mt tQ(UUG)7mt tR(UCU)10mt tS(GCU)4mt tS(UGA)3mt tT(UAG)1mt tT(UGU)4mt tV(UAC)3mt tW(UCA)1mt tY(GUA)7mt

Identifier: GO:0032543
Synonyms: mitochondrial protein anabolism; mitochondrial protein biosynthesis; mitochondrial protein formation; mitochondrial protein synthesis; mitochondrial protein translation
Parent terms: is a translation; part of mitochondrial gene expression
Child terms with annotated genes: mitochondrial translational elongation (23)
